Organism: Homo sapiens
Source: Enrichr library Virus-Host PPI P-HIPSTer 2020
Set type: human proteins that interact, or are predicted to interact, with a virus or viral protein
Resource: http://phipster.org/

Genes (9):
- SFN (stratifin)
- CTNNB1 (catenin beta 1)
- YWHAB (tyrosine 3-monooxygenase/tryptophan 5-monooxygenase activation protein beta)
- YWHAG (tyrosine 3-monooxygenase/tryptophan 5-monooxygenase activation protein gamma)
- YWHAH (tyrosine 3-monooxygenase/tryptophan 5-monooxygenase activation protein eta)
- BAG3 (BAG cochaperone 3)
- YWHAE (tyrosine 3-monooxygenase/tryptophan 5-monooxygenase activation protein epsilon)
- YWHAZ (tyrosine 3-monooxygenase/tryptophan 5-monooxygenase activation protein zeta)
- YWHAQ (tyrosine 3-monooxygenase/tryptophan 5-monooxygenase activation protein theta)

Gene set: Human adenovirus 54 penton
